microRNA set: GACCCCC
Species: Homo sapiens
Database: miEAA, miRBase Seed family mature

microRNAs (1):
hsa-miR-6859-3p
